microRNA set: NONHSAG030301
Species: Homo sapiens
Database: miEAA, NPInter mature

microRNAs (24):
- hsa-miR-106a-3p
- hsa-miR-106b-3p
- hsa-miR-1224-3p
- hsa-miR-136-3p
- hsa-miR-149-3p
- hsa-miR-15b-5p
- hsa-miR-16-1-3p
- hsa-miR-195-3p
- hsa-miR-199a-5p
- hsa-miR-20b-3p
- hsa-miR-3064-3p
- hsa-miR-331-3p
- hsa-miR-338-3p
- hsa-miR-339-5p
- hsa-miR-381-3p
- hsa-miR-424-5p
- hsa-miR-497-3p
- hsa-miR-503-3p
- hsa-miR-519d-3p
- hsa-miR-526b-3p
- hsa-miR-532-3p
- hsa-miR-615-3p
- hsa-miR-6504-3p
- hsa-miR-93-3p
